Organism: Homo sapiens
Source: DisGeNET, all sources
Class: Congenital Abnormality

Score 0.1 to 0.3 (71):
- RPSA (ribosomal protein SA)
- AIRE (autoimmune regulator)
- ATRX (ATRX chromatin remodeler)
- DNAH5 (dynein axonemal heavy chain 5)
- FOXF1 (forkhead box F1)
- DRC4 (dynein regulatory complex subunit 4)
- GDF1 (growth differentiation factor 1)
- GUCY2C (guanylate cyclase 2C)
- MYCN (MYCN proto-oncogene, bHLH transcription factor)
- RPGR (retinitis pigmentosa GTPase regulator)
- SPAG1 (sperm associated antigen 1)
- STIM1 (stromal interaction molecule 1)
- TWIST1 (twist family bHLH transcription factor 1)
- WNT3 (Wnt family member 3)
- ZIC3 (Zic family zinc finger 3)
- OFD1 (OFD1 centriole and centriolar satellite protein)
- DNAH11 (dynein axonemal heavy chain 11)
- ZEB2 (zinc finger E-box binding homeobox 2)
- CCNO (cyclin O)
- RPGRIP1L (RPGRIP1 like)
- DNAAF11 (dynein axonemal assembly factor 11)
- DNAH1 (dynein axonemal heavy chain 1)
- DNAI1 (dynein axonemal intermediate chain 1)
- NPHP3 (nephrocystin 3)
- B9D1 (B9 domain containing 1)
- STK36 (serine/threonine kinase 36)
- WDPCP (WD repeat containing planar cell polarity effector)
- TMEM216 (transmembrane protein 216)
- NME8 (NME/NM23 family member 8)
- ZMYND10 (zinc finger MYND-type containing 10)
- HYDIN (HYDIN axonemal central pair apparatus protein)
- MKS1 (MKS transition zone complex subunit 1)
- DNAAF5 (dynein axonemal assembly factor 5)
- CCDC40 (coiled-coil domain 40 molecular ruler complex subunit)
- ODAD2 (outer dynein arm docking complex subunit 2)
- CEP55 (centrosomal protein 55)
- DNAAF2 (dynein axonemal assembly factor 2)
- CFAP298 (cilia and flagella associated protein 298)
- RPGRIP1 (RPGR interacting protein 1)
- CC2D2A (coiled-coil and C2 domain containing 2A)
- DNAI2 (dynein axonemal intermediate chain 2)
- TMEM231 (transmembrane protein 231)
- CSPP1 (centrosome and spindle pole associated protein 1)
- TCTN2 (tectonic family member 2)
- CEP290 (centrosomal protein 290)
- B9D2 (B9 domain containing 2)
- ODAD4 (outer dynein arm docking complex subunit 4)
- DNAL1 (dynein axonemal light chain 1)
- RSPH3 (radial spoke head 3)
- TMEM107 (transmembrane protein 107)
- ORAI1 (ORAI calcium release-activated calcium modulator 1)
- CFAP300 (cilia and flagella associated protein 300)
- DRC2 (dynein regulatory complex subunit 2)
- RSPH1 (radial spoke head component 1)
- TMEM67 (transmembrane protein 67)
- DRC1 (dynein regulatory complex subunit 1)
- ODAD1 (outer dynein arm docking complex subunit 1)
- LRRC56 (leucine rich repeat containing 56)
- ODAD3 (outer dynein arm docking complex subunit 3)
- DNAAF1 (dynein axonemal assembly factor 1)
- DNAAF6 (dynein axonemal assembly factor 6)
- DNAAF4 (dynein axonemal assembly factor 4)
- RSPH9 (radial spoke head component 9)
- GAS2L2 (growth arrest specific 2 like 2)
- DYNLT2B (dynein light chain Tctex-type 2B)
- CCDC39 (coiled-coil domain 39 molecular ruler complex subunit)
- MCIDAS (multiciliate differentiation and DNA synthesis associated cell cycle protein)
- RSPH4A (radial spoke head component 4A)
- DNAAF3 (dynein axonemal assembly factor 3)
- DNAJB13 (DnaJ heat shock protein family (Hsp40) member B13)
- DNAAF19 (dynein axonemal assembly factor 19)

Score below 0.1, mostly text-mined (9):
ATR, NKX2-5, ACE, NR5A1, HLX, HMOX1, HP, MPO, PBX1

Disease: Congenital absence of spleen
UMLS: C0600031
